Disease: Christianson syndrome
Species: Xenopus laevis
Database: Alliance of Genome Resources disease annotations
Description: A syndromic X-linked intellectual disability characterized by microcephaly, impaired ocular movements, progressive severe global developmental delay, developmental regression, hypotonia, abnormal movements, and early-onset seizures of variable types that has material basis in mutation in hemizygous mutation in the SLC9A6 gene on chromosome Xq26.
Identifier: DOID:0060825
Synonyms: Angelman syndrome-like; Christianson type of X-linked syndromic intellectual developmental disorder; Mental Retardation, Microcephaly, Epilepsy, and Ataxia Syndrome; MRXSCH; syndromic X-linked intellectual developmental disorder, Christianson type; syndromic X-linked mental retardation, Christianson type
Parent terms: is a syndromic X-linked intellectual disability; is a X-linked dominant disease; is a microcephaly; is a ocular motility disease; is a epilepsy; is a Ataxia
Evidence codes: IEA electronic annotation

Associated genes (1):
- slc9a6.L (solute carrier family 9, subfamily A (NHE6, cation proton antiporter 6), member 6 L homeolog): implicated via orthology, IEA based on SLC9A6 (Hsa)
